PMC9304422-41698 2022 295 MOESM3 ESM.xlsx-DM regulatoryTcells-Genes DMPK
Homo sapiens, Enrichr library Rummagene kinases

Study: PMC9304422
Set type: gene sets mined from supplementary tables of open-access papers
Resource: https://rummagene.com/

Genes (245):
GRIN2A, NR4A3, GATA4, STK32B, TAFA5, CLSTN2, SCTR, SYT9, TFPI2, NCAM1, CPZ, HHIPL1, CCN1, DBP, ISL1, GPR6, TFAP2B, BARX1, CXCL1, TLX3, MCTP1, NAV1, EGR3, PCDHGA4, SOX11,
PRDM16, CCNJL, LYNX1-SLURP2, HRH2, AHNAK2, PCDHA9, RSPO4, ONECUT1, AGBL4, PCDHAC1, WNT5A, SHF, F7, DMRTA2, ZBTB8B, IRX1, FREM3, VWC2, PRDM13, CACNB2, LAYN, EVX1, MSX1, FAM53A, ZBTB18,
PLIN1, CDH13, MTMR7, DPYSL5, ABCC8, MARVELD1, TRH, BDNF, SASH1, RAPGEFL1, CPXM2, ZFP2, AMN, NTM, HAAO, GGTA1, DAW1, CYP2S1, ISYNA1, CBX4, FGF14, TP73, DNAH9, FIGN, SERTM1,
RAB3C, MMP24, ISL2, SIX2, AMH, TBX5, ZNF354C, LYNX1, CTNNA2, DCLK2, LTBR, ERN2, RAB37, VSX1, NKX2-4, CYP26C1, OLIG2, BCR, SH3BGRL2, NEXN, FBXO39, ZDHHC1, GALNT17, PPP2R5C, COX6B2,
PAK5, OPRK1, NPR3, HS3ST2, SRD5A2, GNMT, SOX1, EPHX3, TLR2, LUZP2, GSX1, CTSA, GDF6, EPHA5, CABCOCO1, RELN, MMEL1, PCDHA7, SFRP4, GFRA1, CCBE1, ZBTB16, AVPR1A, NALCN, FA2H,
SRRM3, PITX2, CLDN11, POU4F3, NSMF, ADGRA3, SFMBT2, SOX8, PRDM14, BSX, ZIC4, TRIP10, TRPC4, GRP, AGAP1, SIM1, MT2A, ZFP42, GRM1, UNC5C, TLX2, SPRY2, SRRM4, CXCL3, CIART,
NETO1, GRIA2, CNTN1, SEZ6, SPHKAP, FAM53C, TEAD1, ADGRA1, ADORA3, LAMP5, NTN1, ADGB, FAM20C, NET1, ERBB2, SPTBN4, PAX3, IGFBPL1, MMP14, KCNK10, DGKI, PHACTR2, JAM3, IQSEC3, FEZF2,
RTEL1, PHACTR1, SGPP2, ARL4C, RASGEF1A, HMX2, SYNDIG1L, KCNJ18, VSTM2A, KCNJ12, ID4, ARHGEF17, TRIL, HTR4, RTBDN, NDRG4, NEBL, PRLHR, SLC6A3, SLC7A14, FFAR4, SLC6A11, SVEP1, CXCL2, HTR6,
KCNH3, MT1X, BSN, TRIM15, ANK1, PTPRN, MADCAM1, DPP6, TBX2, KHDRBS2, HMGCLL1, KIAA1217, ELAVL4, TMEM132D, SNTG2, LCORL, NXPH1, SPEG, SIRPA, GRB10, COL23A1, TSSK3, CACNG8, CDH8, ALPL,
ZIC5, MYH14, PHYHIPL, CYP26B1, OTX1, ZSWIM2, CNTN4, MAGI1, IGFBP7, MEGF10, ZIC1, SRCIN1, ADAM22, ALKAL1, ZNF454, SLC30A10, PTPN14, CLVS2, LYPD1, GLRA3
